TMBIM1
Homo sapiens, miEAA, NPInter mature

microRNAs (14):
hsa-miR-548b-3p, hsa-miR-1912-3p, hsa-miR-298, hsa-miR-4292, hsa-miR-1252-5p, hsa-miR-1264, hsa-miR-3133, hsa-miR-27b-3p, hsa-miR-570-3p, hsa-miR-624-3p, hsa-miR-140-3p, hsa-miR-374b-3p, hsa-miR-2114-3p, hsa-miR-193b-3p
